IL3
Homo sapiens, NetPath, ConsensusPathDB

Genes (51):
AKT1, ATF1, BAD, BCL2, BCL2L11, CBL, CREB1, CRK, CRKL, CSF2RB, DOK1, FES, FOXO1, GAB1, GAB2, GRB2, GSK3A, GSK3B, HRAS, IL3, IL3RA, INPP5D, JAK2, KCNIP3, LYN,
MAP2K1, MAPK1, MAPK3, NFKB1, PIK3CD, PIK3R1, PIK3R2, PPP2CA, PRKACA, PRKCA, PRKCB, PTPN11, PTPN6, PTPRC, RACK1, RAF1, SHC1, SLC2A1, SOCS2, SOCS3, STAT5A, STAT5B, SYK, TEC, YWHAB,
YWHAZ
